Organism: Homo sapiens
Source: miEAA, miRWalk GO mature

microRNAs (27):
hsa-miR-335-5p, hsa-miR-424-5p, hsa-miR-193b-3p, hsa-miR-5787, hsa-miR-214-3p, hsa-miR-155-5p, hsa-miR-200a-3p, hsa-miR-331-3p, hsa-miR-1229-3p, hsa-miR-10a-5p, hsa-let-7a-5p, hsa-miR-9-5p, hsa-miR-532-3p, hsa-miR-615-3p, hsa-let-7f-5p, hsa-miR-221-3p, hsa-miR-744-5p, hsa-miR-106b-5p, hsa-miR-30a-5p, hsa-miR-455-3p, hsa-miR-1-3p, hsa-miR-34a-5p, hsa-miR-124-3p, hsa-miR-1226-3p, hsa-miR-17-5p,
hsa-miR-30c-5p, hsa-miR-3200-3p

microRNA set: GO0007398 ectoderm development
